GRHL3 (grainyhead like transcription factor 3) (part 6 of 6)
Homo sapiens, GTRD 20.06

Method: at least one ChIP-seq meta-cluster of the factor in the promoter, -1000 to +100 bp from the transcription start site

Bound genes, continued:
SDCCAG8, SDF2L1, SDF4, SDHAF3, SDHAP1, SDHAP2, SDHAP3, SDHD, SDK1, SDK2, SDR42E1, SDR9C7, SEC11A, SEC11C, SEC13, SEC14L1, SEC14L4, SEC14L5, SEC16A, SEC1P, SEC22A, SEC22C, SEC23B, SEC31A, SEC31B,
SEC61A1, SEC61A2, SEC61B, SEC61G, SEC61G-DT, SEC62, SECISBP2, SECTM1, SEH1L, SEL1L2, SEL1L3, SELENBP1, SELENOH, SELENOI, SELENOM, SELENOO, SELENOOLP, SELENOS, SEMA3C, SEMA3D, SEMA3F, SEMA3G, SEMA4B, SEMA4C, SEMA4D,
SEMA4F, SEMA4G, SEMA5A, SEMA5B, SEMA6A, SEMA6A-AS2, SEMA6B, SEMA6C, SEMA6D, SEMA7A, SENP1, SENP3, SENP6, SENP8, SEPHS1, SEPHS1P6, SEPTIN1, SEPTIN10, SEPTIN11, SEPTIN2, SEPTIN4, SEPTIN5, SEPTIN6, SEPTIN7-DT, SEPTIN7P6,
SEPTIN7P9, SEPTIN8, SEPTIN9, SERAC1, SERF2, SERGEF, SERHL, SERHL2, SERINC2, SERINC5, SERP1, SERP2, SERPINB1, SERPINB2, SERPINB5, SERPINB6, SERPINB8, SERPINB9, SERPINE2, SERPING1, SERPINH1, SERTAD2, SERTAD3, SERTAD4, SERTM1,
SESN1, SESN2, SESN3, SET, SETBP1, SETBP1-DT, SETD1B, SETD2, SETD3, SETD4, SETD5, SETD6, SETD9, SETMAR, SETX, SEZ6, SEZ6L, SEZ6L2, SF1, SF3A1, SF3A2, SF3A3, SF3B2, SFI1, SFMBT1,
SFMBT2, SFRP2, SFSWAP, SFT2D1, SFT2D2, SFTA2, SFTPB, SFTPD, SFXN1, SFXN3, SFXN4, SFXN5, SGCB, SGCD, SGCE, SGIP1, SGK1, SGK3, SGMS1, SGMS2, SGO2, SGPL1, SGPP2, SGSH, SGSM1,
SGSM2, SGSM3, SGTA, SGTB, SH2B2, SH2B3, SH2D3C, SH2D4A, SH2D7, SH3BGR, SH3BGRL3, SH3BP1, SH3BP2, SH3BP5, SH3GL1, SH3GL1P1, SH3GL3, SH3GLB1, SH3GLB2, SH3PXD2A, SH3PXD2B, SH3RF1, SH3RF3, SH3TC1, SH3YL1,
SHANK1, SHANK2, SHARPIN, SHB, SHC1, SHC2, SHCBP1L, SHD, SHE, SHFL, SHH, SHISA2, SHISA4, SHISA5, SHISA6, SHISA9, SHISAL1, SHISAL2A, SHISAL2B, SHKBP1, SHLD2, SHMT1, SHOC2, SHOX2, SHPK,
SHQ1, SHROOM1, SHROOM3, SHTN1, SIDT1, SIDT2, SIGIRR, SIGLEC1, SIGLEC14, SIGLEC15, SIGLEC16, SIGLEC5, SIGLEC7, SIGLEC8, SIGLECL1, SIGMAR1, SIK2, SIK3, SIKE1, SIL1, SIM1, SIM2, SIMC1, SIN3A, SIN3B,
SINHCAF, SIPA1, SIPA1L1, SIPA1L3, SIRAL1, SIRAL2, SIRPA, SIRT2, SIRT3, SIRT5, SIRT6, SIRT7, SIVA1, SIX1, SIX2, SIX3-AS1, SIX4, SIX5, SKA3, SKAP1, SKI, SKIC2, SKIC3, SKIC8, SKIDA1,
SKIL, SKOR1-AS1, SKOR2, SKP1, SLAIN1, SLAIN2, SLC10A3, SLC10A7, SLC11A2, SLC12A2, SLC12A2-DT, SLC12A4, SLC12A5, SLC12A6, SLC12A7, SLC12A8, SLC12A9, SLC12A9-AS1, SLC13A3, SLC13A4, SLC13A5, SLC14A2, SLC15A1, SLC15A4, SLC16A1,
SLC16A11, SLC16A12, SLC16A14P1, SLC16A3, SLC16A5, SLC16A6, SLC16A7, SLC16A9, SLC17A3, SLC17A9, SLC18A2, SLC18A3, SLC18B1, SLC19A1, SLC1A1, SLC1A2, SLC1A2-AS1, SLC1A4, SLC1A5, SLC1A6, SLC20A1, SLC20A2, SLC22A11, SLC22A14, SLC22A15,
SLC22A16, SLC22A17, SLC22A2, SLC22A23, SLC22A31, SLC22A4, SLC22A7, SLC23A1, SLC23A2, SLC24A1, SLC24A3, SLC24A4, SLC24A5, SLC25A1, SLC25A10, SLC25A11, SLC25A12, SLC25A13, SLC25A15, SLC25A16, SLC25A1P5, SLC25A2, SLC25A22, SLC25A23, SLC25A25,
SLC25A28, SLC25A29, SLC25A3, SLC25A30, SLC25A31, SLC25A32, SLC25A34, SLC25A35, SLC25A36, SLC25A39, SLC25A39P2, SLC25A40, SLC25A42, SLC25A43, SLC25A46, SLC25A51, SLC25A51P4, SLC25A52, SLC25A6, SLC26A1, SLC26A10P, SLC26A11, SLC26A5, SLC26A6, SLC26A7,
SLC26A8, SLC26A9, SLC27A1, SLC27A3, SLC27A4, SLC27A5, SLC27A6, SLC29A1, SLC29A2, SLC29A3, SLC29A4, SLC2A1-DT, SLC2A10, SLC2A11, SLC2A13, SLC2A14, SLC2A4, SLC2A4RG, SLC2A5, SLC2A6, SLC2A8, SLC2A9, SLC30A1, SLC30A10, SLC30A2,
SLC30A3, SLC30A4, SLC30A5, SLC30A6P1, SLC30A7, SLC30A8, SLC32A1, SLC33A2, SLC34A1, SLC34A2, SLC34A3, SLC35A3, SLC35A4, SLC35A5, SLC35B1, SLC35B2, SLC35B3, SLC35C1, SLC35D1, SLC35D2, SLC35D3, SLC35D4, SLC35E1, SLC35E4, SLC35F1,
SLC35F2, SLC35F3, SLC35F4, SLC35F5, SLC35G1, SLC35G2, SLC35G3, SLC35G4, SLC35G5, SLC35H1, SLC36A1, SLC36A4, SLC37A1, SLC37A2, SLC37A3, SLC37A4, SLC38A1, SLC38A10, SLC38A11, SLC38A12, SLC38A2, SLC38A2-AS1, SLC38A4, SLC38A4-AS1, SLC39A1,
SLC39A10, SLC39A12, SLC39A13, SLC39A13-AS1, SLC39A14, SLC39A4, SLC39A6, SLC39A7, SLC39A8, SLC39A9, SLC3A2, SLC40A1, SLC41A1, SLC41A3, SLC41A3-AS1, SLC43A1, SLC43A2, SLC43A3, SLC44A1, SLC44A2, SLC44A3, SLC44A3-AS1, SLC45A1, SLC45A2, SLC45A3,
SLC45A4, SLC46A1, SLC46A2, SLC46A3, SLC47A1, SLC47A2, SLC48A1, SLC49A3, SLC49A4, SLC4A10, SLC4A11, SLC4A1AP, SLC4A2, SLC4A3, SLC4A4, SLC4A5, SLC4A8, SLC50A1, SLC51A, SLC52A1, SLC52A2, SLC5A2, SLC5A3, SLC5A4, SLC5A6,
SLC5A7, SLC60A1, SLC61A1, SLC66A1LP, SLC66A2, SLC66A3, SLC67A1, SLC67A2, SLC68A1, SLC6A1, SLC6A10P, SLC6A11, SLC6A12, SLC6A15, SLC6A17, SLC6A17-AS1, SLC6A18, SLC6A19, SLC6A2, SLC6A20, SLC6A3, SLC6A4, SLC6A6, SLC6A7, SLC6A8,
SLC6A9, SLC71A1, SLC75A1, SLC7A1, SLC7A10, SLC7A11-AS1, SLC7A2, SLC7A5P1, SLC7A6, SLC7A6OS, SLC7A9, SLC8A1, SLC8A2, SLC8A3, SLC8B1, SLC9A1, SLC9A2, SLC9A3, SLC9A3-OT1, SLC9A3P2, SLC9A5, SLC9A7, SLC9A7P1, SLC9B2, SLC9D1,
SLCO2A1, SLCO2B1, SLCO3A1, SLCO4A1, SLCO4A1-AS1, SLCO4C1, SLCO5A1, SLCO5A1-AS1, SLCO6A1, SLEAR, SLF2, SLFN13, SLFN5, SLIRP, SLIT1, SLIT2, SLIT3, SLITRK2, SLITRK5, SLK, SLMAP, SLTM, SLURP1, SLX9, SMAD1,
SMAD3, SMAD4, SMAD5, SMAD6, SMAD7, SMAD9, SMAGP, SMAP2, SMARCA1, SMARCA2, SMARCA4, SMARCB1, SMARCC1, SMARCD1, SMARCD2, SMARCD3, SMARCE1, SMC5, SMCHD1, SMG1P1, SMG1P3, SMG1P5, SMG5, SMG6, SMG7,
SMG7-AS1, SMG8, SMG9, SMIM1, SMIM10L2B, SMIM12, SMIM13, SMIM14, SMIM14-DT, SMIM17, SMIM19, SMIM22, SMIM23, SMIM24, SMIM29, SMIM43, SMNDC1, SMO, SMOC1, SMOX, SMPD1, SMPD2, SMPD3, SMPD4, SMPD4P1,
SMPDL3A, SMTN, SMTNL2, SMURF2, SMYD2, SMYD3, SMYD4, SMYD5, SNAI1, SNAI2, SNAP23, SNAP25, SNAP25-AS1, SNAP29, SNAP47, SNAP91, SNAPC1, SNAPC2, SNAPC3, SNAPC5, SNAPC5P1, SNAPIN, SNCAIP, SNCB, SNCG,
SNED1, SNF8, SNHG10, SNHG11, SNHG15, SNHG16, SNHG18, SNHG28, SNHG29, SNHG31, SNHG32, SNHG35, SNHG4, SNHG5, SNHG7, SNN, SNORA13, SNORA14B, SNORA24B, SNORA36B, SNORA36C, SNORA48, SNORA63, SNORA70D, SNORA71A,
SNORA78, SNORC, SNORD114-30, SNORD115-37, SNORD116-22, SNORD121B, SNORD12C, SNORD14B, SNORD15A, SNORD1C, SNORD2, SNORD23, SNORD24, SNORD28B, SNORD33, SNORD34, SNORD35A, SNORD41, SNORD42B, SNORD46, SNORD48, SNORD49A, SNORD54, SNORD55, SNORD59A,
SNORD71, SNORD96A, SNPH, SNRK, SNRNP70, SNRPA, SNRPA1, SNRPA1-DT, SNRPD1, SNRPD2, SNRPD3, SNRPG, SNRPGP16, SNRPN, SNTB1, SNTG1, SNTG2, SNTG2-AS1, SNU13, SNUPN, SNURF, SNX10, SNX10-AS1, SNX12, SNX14,
SNX16, SNX17, SNX19, SNX2, SNX22, SNX24, SNX25, SNX25P1, SNX29, SNX29P2, SNX3, SNX30, SNX30-DT, SNX31, SNX32, SNX33, SNX5, SNX5P1, SNX6, SNX7, SNX8, SOAT1, SOAT2, SOBP, SOCS1,
SOCS2, SOCS2-AS1, SOCS3, SOCS3-DT, SOCS4, SOCS5P3, SOCS5P5, SOCS6, SOCS7, SOD1, SOD1P1, SOD2, SOHLH1, SOHLH2, SON, SORBS1, SORBS3, SORCS1, SORCS2, SORCS3, SORD, SORL1, SORT1, SOS1, SOWAHB,
SOWAHC, SOWAHD, SOX1, SOX10, SOX11, SOX13, SOX14, SOX18, SOX21, SOX30, SOX5, SOX6, SOX7, SOX8, SOX9, SOX9-AS1, SP1, SP3, SP4, SP5, SPAAR, SPACA1, SPACA6, SPACA9, SPAG1,
SPAG16, SPAG4, SPAG5, SPAG6, SPAG7, SPANXB1, SPART, SPART-AS1, SPATA1, SPATA13, SPATA16, SPATA18, SPATA2, SPATA20, SPATA22, SPATA2L, SPATA3, SPATA31H1, SPATA31J1, SPATA33, SPATA6, SPATA6L, SPATA7, SPATC1, SPATC1L,
SPATS1, SPATS2, SPATS2L, SPC24, SPCS1, SPCS3, SPCS3-AS1, SPDYA, SPECC1, SPECC1-DT, SPEG, SPEM1, SPEN, SPESP1, SPG11, SPG21, SPHK1, SPHK2, SPHKAP, SPI1, SPICP3, SPIDR, SPIN1, SPIN3, SPINDOC,
SPINK2, SPINK7, SPINT2, SPIRE1, SPIRE2, SPMAP2, SPMIP1, SPMIP11, SPMIP4, SPMIP8, SPMIP9, SPNS1, SPNS2, SPNS3, SPO11, SPOCD1, SPOCK1, SPON1, SPON2, SPOPL, SPOUT1, SPPL2A, SPPL2B, SPRED1, SPRED2,
SPRED3, SPRING1, SPRTN, SPRY1, SPRY2, SPRY4, SPRYD3, SPRYD4, SPRYD7, SPSB1, SPSB3, SPSB4, SPTA1, SPTAN1, SPTB, SPTBN1, SPTBN4, SPTBN5, SPTLC1, SPTLC2, SPX, SQOR, SQSTM1, SRC, SRCAP,
SRCIN1, SRD5A1, SRD5A3, SRD5A3-AS1, SREBF1, SRGAP1, SRGAP2B, SRGAP3, SRI, SRM, SRP14P3, SRP68, SRP68P1, SRP9, SRPK2, SRPK2P1, SRPK3, SRPRB, SRPX, SRR, SRRM1, SRRM2, SRRM2-AS1, SRRM3, SRRT,
SRSF1, SRSF10, SRSF11, SRSF12, SRSF2, SRSF3, SRSF4, SRSF5, SRSF6, SRSF7, SRSF8, SRSF8CP, SRSF9, SRXN1, SS18, SS18L1, SS18L2, SSB, SSBL5P, SSBP2, SSBP3, SSBP3P4, SSBP3P5, SSBP4, SSC4D,
SSC5D, SSH1, SSH2, SSH3, SSPN, SSPN-AS1, SSPOP, SSR1, SSR3, SSR4P1, SST, SSTR2, SSTR3, SSTR5, SSTR5-AS1, SSU72, SSU72-AS1, SSUH2, ST13, ST13P17, ST13P4, ST14, ST18, ST3GAL1, ST3GAL2,
ST3GAL4, ST3GAL5, ST3GAL6, ST6GAL1, ST6GAL2, ST6GALNAC2, ST6GALNAC4, ST6GALNAC6, ST6GALNAC6-1, ST7-AS2, ST7-OT4, ST7L, ST8SIA1, ST8SIA2, ST8SIA4, ST8SIA5, ST8SIA5-DT, ST8SIA6, STAB1, STAC, STAC2, STAG1, STAG1-DT, STAG3L4, STAG3L5P,
STAMBP, STAP2, STARD10, STARD13, STARD3, STARD3NL, STARD6, STARD7, STARD9, STAT1, STAT3, STAT4-AS1, STAT5A, STAT5B, STAU1, STAU2, STC1, STC2, STEAP1, STEAP2, STEAP2-AS1, STEAP3, STIM1, STIM1-AS1, STIM2,
STIM2-AS1, STIMATE, STIMATE-MUSTN1, STIP1, STK10, STK11, STK11IP, STK17A, STK17B, STK24, STK25, STK26, STK31, STK32A, STK32C, STK33, STK35, STK36, STK38, STK38L, STK4, STK4-DT, STK40, STKLD1, STMN1,
STMN3, STMND1, STMP1, STN1, STOML1, STON1, STON1-GTF2A1L, STON2, STOX1, STOX2, STPG1, STPG2, STPG3-AS1, STPG4, STRA6, STRADA, STRADB, STRBP, STRIP1, STRIP2, STRN, STRN4, STT3B, STX10, STX11,
STX16, STX16-NPEPL1, STX17, STX18, STX18-AS1, STX1A, STX1B, STX2, STX3, STX4, STX6, STXBP1, STXBP2, STXBP4, STXBP5, STXBP5L, STXBP6, STYX, SUB1, SUCLG1, SUCLG2, SUCLG2-DT, SUCO, SUFU, SUGCT,
SUGP1, SUGP2, SUGT1, SUGT1-DT, SUGT1P1, SUGT1P3, SUGT1P4-STRA6LP, SUGT1P4-STRA6LP-CCDC180, SULF1, SULF2, SULT1A1, SULT1E1, SULT2B1, SULT4A1, SULT6B1, SUMF2, SUMO2, SUMO3, SUN1, SUN2, SUOX, SUPT20H, SUPT20HL2, SUPT3H, SUPT4H1,
SUPT6H, SUPT7L, SUPV3L1, SURF1, SURF2, SURF4, SURF6, SUSD1, SUSD2, SUSD4, SUSD5, SUSD6, SUV39H1, SV2A, SV2B, SV2C, SVBP, SVEP1, SVIL, SVIL-AS1, SVIP, SVOP, SWAP70, SWT1, SYBU,
SYCE1, SYCE1L, SYCE2, SYCE3, SYCN, SYCP2, SYCP3, SYDE1, SYK, SYMPK, SYNC, SYNCRIP, SYNCRIPP1, SYNDIG1L, SYNE1, SYNE2, SYNE3-AS1, SYNE4, SYNGAP1, SYNGR1, SYNGR2, SYNGR3, SYNJ1, SYNM, SYNPO,
SYNPO2, SYNPO2L-AS1, SYNPR, SYP, SYPL1, SYPL2, SYT1, SYT13, SYT14, SYT16, SYT17, SYT2, SYT3, SYT5, SYT6, SYT7, SYT8, SYT9, SYT9-AS1, SYTL1, SYTL2, SYVN1, SZRD1, SZT2, TAB1,
TAB2, TAC1, TACC1, TACC2, TACC3, TACR1, TADA2B, TADA3, TAF12, TAF15, TAF1C, TAF1D, TAF3, TAF4, TAF4B, TAF5L, TAF6L, TAF7, TAF7L, TAF8, TAF9, TAFA4, TAFA5, TAGAP-AS1, TAGLN2,
TAL1, TALDO1, TAMALIN, TAMM41, TANC1, TANGO2, TAOK1, TAOK2, TAOK3, TAP1, TAPBPL, TAPT1, TAPT1-AS1, TARDBP, TARID, TARS2, TARS3, TAS1R1, TASOR, TASOR2, TASP1, TATDN1, TATDN2, TATDN3, TAX1BP3,
TBC1D1, TBC1D10A, TBC1D10B, TBC1D13, TBC1D14, TBC1D16, TBC1D17, TBC1D19, TBC1D20, TBC1D24, TBC1D2B, TBC1D30, TBC1D31, TBC1D32, TBC1D4, TBC1D5, TBC1D8, TBC1D9, TBC1D9B, TBCB, TBCC, TBCCD1, TBCD, TBCEL, TBK1,
TBKBP1, TBL1XR1, TBL2, TBL3, TBPL1, TBPL2, TBR1, TBX1, TBX15, TBX18, TBX2, TBX20, TBX3, TBX4, TBX5, TBX6, TBXA2R, TBXAS1, TC2N, TCAIM, TCAM1P, TCAP, TCEA1P4, TCEA2, TCEA3,
TCERG1, TCERG1L, TCF12, TCF20, TCF24, TCF25, TCF3, TCF4, TCF7, TCF7L1, TCF7L2, TCFL5, TCHP, TCIM, TCIRG1, TCP11, TCP11L1, TCP11L2, TCP1P3, TCTA, TCTN1, TDH-AS1, TDP1, TDP2, TDRD1,
TDRD10, TDRD12, TDRD15, TDRD3, TDRD6, TDRD6-AS1, TDRD9, TDRKH, TDRKH-AS1, TDRP, TEAD2, TEAD3, TEAD4, TEC, TECPR1, TECPR2, TECR, TEDC1, TEDC2, TEDC2-AS1, TEFM, TEKT1, TEKT3, TEKT4, TEKT5,
TELO2, TENM2, TENM3, TENM4, TENT4A, TENT4B, TENT5A, TENT5C-DT, TEP1, TEPSIN, TERB1, TERF2, TERLR1, TERT, TESK1, TESMIN, TET2, TET3, TEX10, TEX101, TEX12, TEX13C, TEX2, TEX264, TEX29,
TEX30, TEX35, TEX38, TEX41, TEX9, TF, TFAM, TFAP2A, TFAP2C, TFAP2E, TFAP2E-AS1, TFAP4, TFB2M, TFDP1, TFDP2, TFE3, TFEB, TFG, TFPI2, TFR2, TG, TGDS, TGFA, TGFB1, TGFB1I1,
TGFB2, TGFBI, TGFBR1, TGFBR3, TGFBR3L, TGIF1, TGIF2, TGIF2-RAB5IF, TGM1, TGM5, TGM6, TGM7, TGOLN2, TGS1, TH, TH2LCRR, THAP1, THAP12P3, THAP12P8, THAP2, THAP3P1, THAP4, THAP5, THAP7, THAP7-AS1,
THAP8, THAP9-AS1, THBS1, THBS2, THBS3, THBS3-AS1, THBS4, THEM6, THEMIS2, THNSL1, THNSL2, THOC1, THOC3, THOC6, THOC7, THOP1, THRAP3, THRB, THSD1, THSD4, THSD7A, THSD7B, THUMPD1, THUMPD2, THUMPD3,
THUMPD3-AS1, THY1, THYN1, TIAL1, TICAM1, TICAM2, TIE1, TIFA, TIGAR, TIGD1, TIGD2, TIGD3, TIGD5, TIGD6, TIGD7, TIMCC, TIMELESS, TIMM13, TIMM21, TIMM22, TIMM29, TIMM44, TIMM50, TIMM8A, TIMM8B,
TIMP1, TIMP3, TINAGL1, TINCR, TINF2, TIPARP, TIPE1, TIPE3, TIPIN, TIRAP, TJP1, TJP2, TK2, TKFC, TKT, TKTL2, TLCD1, TLCD2, TLCD3A, TLCD3B, TLCD4, TLCD4-RWDD3, TLCD5, TLE1, TLE1-DT,
TLE2, TLE3, TLE4, TLE5, TLE6, TLK1, TLK2, TLL1, TLL2, TLN1, TLN2, TLNRD1, TLR5, TLX1, TLX3, TM2D2, TM2D3, TM4SF1, TM4SF19-AS1, TM6SF1, TM6SF2, TM7SF2, TM9SF1, TM9SF3, TMA7B,
TMBIM1, TMBIM4, TMBIM6, TMC4, TMC5, TMC6, TMC7, TMCC1, TMCC1-DT, TMCC2, TMCO1, TMCO4, TMCO6, TMED1, TMED2, TMED8, TMED9, TMEFF2, TMEM105, TMEM106B, TMEM108, TMEM109, TMEM109-DT, TMEM11, TMEM11-DT,
TMEM114, TMEM116, TMEM117, TMEM120A, TMEM120B, TMEM121, TMEM121B, TMEM123, TMEM123-DT, TMEM127, TMEM128, TMEM129, TMEM130, TMEM131, TMEM131L, TMEM132A, TMEM132B, TMEM132C, TMEM132D, TMEM132E, TMEM132E-DT, TMEM134, TMEM135, TMEM141, TMEM144,
TMEM145, TMEM14A, TMEM150C, TMEM151A, TMEM160, TMEM161A, TMEM161B, TMEM161B-DT, TMEM163, TMEM165, TMEM169, TMEM17, TMEM170A, TMEM171, TMEM175, TMEM176A, TMEM176B, TMEM177, TMEM178B, TMEM179, TMEM179B, TMEM182, TMEM183A, TMEM183AP2, TMEM183BP,
TMEM184A, TMEM184B, TMEM185B, TMEM186, TMEM187, TMEM190, TMEM191A, TMEM198, TMEM198B, TMEM200A, TMEM200B, TMEM200C, TMEM201, TMEM210, TMEM213, TMEM214, TMEM215, TMEM216, TMEM219, TMEM220, TMEM220-AS1, TMEM221, TMEM222, TMEM223, TMEM225B,
TMEM229B, TMEM231, TMEM232, TMEM233, TMEM234, TMEM235, TMEM237, TMEM242, TMEM243, TMEM245, TMEM248, TMEM25, TMEM250, TMEM253, TMEM254, TMEM255B, TMEM256, TMEM259, TMEM260, TMEM263, TMEM265, TMEM266, TMEM268, TMEM269, TMEM271,
TMEM278, TMEM30A-DT, TMEM37, TMEM38B, TMEM39B, TMEM41A, TMEM41B, TMEM44, TMEM45A, TMEM45B, TMEM50A, TMEM50B, TMEM51, TMEM52, TMEM52B, TMEM54, TMEM59L, TMEM60, TMEM61, TMEM62, TMEM63A, TMEM63B, TMEM63C, TMEM64, TMEM65,
TMEM68, TMEM69, TMEM70, TMEM72-AS1, TMEM74B, TMEM79, TMEM80, TMEM86B, TMEM87B, TMEM89, TMEM9, TMEM91, TMEM94, TMEM97, TMEM98, TMEM9B, TMOD1, TMOD3, TMPO, TMPO-AS1, TMPOP2, TMPPE, TMPRSS12, TMPRSS9, TMSB15B,
TMTC1, TMTC2, TMTC4, TMUB1, TMX1, TMX2, TMX2-CTNND1, TMX3, TMX4, TNFAIP1, TNFAIP2, TNFAIP3, TNFAIP8, TNFRSF10A, TNFRSF10A-DT, TNFRSF10B-AS1, TNFRSF11A, TNFRSF11B, TNFRSF12A, TNFRSF13B, TNFRSF13C, TNFRSF14, TNFRSF18, TNFRSF19, TNFRSF1B,
TNFRSF25, TNFRSF4, TNFRSF6B, TNFRSF9, TNFSF12, TNFSF12-TNFSF13, TNFSF13B, TNIK, TNIP1, TNIP2, TNK1, TNK2, TNKS2, TNKS2-DT, TNN, TNNI1, TNNI2, TNNT1, TNNT3, TNPO1, TNPO2, TNR, TNRC18, TNRC6A, TNRC6B,
TNRC6C, TNRC6C-AS1, TNS2, TNS2-AS1, TNS3, TNXB, TOB1-AS1, TOB2, TOGARAM1, TOGARAM2, TOLLIP, TOLLIP-DT, TOM1, TOM1L1, TOMM20, TOMM20L, TOMM22, TOMM40P4, TONSL, TOP1, TOP1MT, TOP2B, TOP3B, TOP6BL, TOR1A,
TOR1AIP1, TOR1B, TOR2A, TOX-DT, TOX2, TOX3, TP53, TP53BP1, TP53BP2, TP53I11, TP53I13, TP53I3, TP53INP2, TP53TG1, TP53TG5, TP73, TPBGL, TPCN1, TPCN2, TPD52, TPD52L1, TPD52L2, TPM1, TPM2, TPM3,
TPMT, TPO, TPPP, TPRA1, TPRG1, TPRG1L, TPRN, TPSAB1, TPSG1, TPSP1, TPST1, TPST2, TPTE, TPTE2P7, TRA2B, TRABD, TRABD-AS1, TRABD2B, TRADD, TRAF2, TRAF3IP2-AS1, TRAF4, TRAF6, TRAF7, TRAJ50,
TRAJ52, TRAK1, TRAK2, TRAM1, TRAM2, TRAM2-AS1, TRANK1, TRAP1, TRAPPC1, TRAPPC11, TRAPPC12, TRAPPC13, TRAPPC14, TRAPPC2L, TRAPPC3, TRAPPC5, TRAPPC9, TRAV38-2DV8, TRBV11-2, TRBV12-2, TRBV20-1, TRBV20OR9-2, TRBV7-3, TRDMT1, TRERF1,
TREX1, TRGV2, TRGV8, TRH, TRHDE, TRIB1, TRIB2, TRIB3, TRIL, TRIM11, TRIM13, TRIM14, TRIM17, TRIM2, TRIM25, TRIM26, TRIM28, TRIM29, TRIM3, TRIM32, TRIM35, TRIM36, TRIM39, TRIM4, TRIM41,
TRIM44, TRIM45, TRIM47, TRIM5, TRIM50, TRIM52, TRIM56, TRIM58, TRIM59, TRIM62, TRIM65, TRIM67, TRIM69, TRIM71, TRIM8, TRIM9, TRIML2, TRIO, TRIOBP, TRIP10, TRIP11, TRIP12, TRIP13, TRIP4, TRIP6,
TRIR, TRMO, TRMT1, TRMT112, TRMT1L, TRMT2A, TRMT44, TRMT6, TRMT61A, TRMT61B, TRMT9B, TRMU, TRNAU1AP, TRNP1, TRNT1, TRPC1, TRPC4, TRPC4AP, TRPC6, TRPC6P1, TRPM1, TRPM2, TRPM3, TRPM4, TRPM6,
TRPM7, TRPS1-AS1, TRPT1, TRPV2, TRPV3, TRPV6, TSACC, TSC1, TSC2, TSC22D1, TSC22D1-AS1, TSC22D2, TSC22D3, TSEN15, TSEN2, TSEN34, TSEN54, TSG101, TSGA10, TSGA10IP, TSHZ1, TSHZ3, TSKU, TSKU-AS1, TSLIG1,
TSLIG3B, TSLIG3C, TSLP, TSN, TSNARE1, TSNAXIP1, TSPAN10, TSPAN11, TSPAN12, TSPAN14, TSPAN15, TSPAN16, TSPAN17, TSPAN18, TSPAN3, TSPAN33, TSPAN4, TSPAN5, TSPAN9, TSPEAR-AS1, TSPO, TSPOAP1, TSPOAP1-AS1, TSPY26P, TSPYL2,
TSPYL5, TSR1, TSR3, TSSC4, TSSK3, TSSK6, TSTD2, TSTD3, TTBK1, TTBK2, TTC12, TTC12-DT, TTC13, TTC16, TTC19, TTC21A, TTC22, TTC23, TTC23L, TTC23L-AS1, TTC28, TTC28-AS1, TTC29, TTC31, TTC34,
TTC36-AS1, TTC38, TTC39A, TTC39A-AS1, TTC39C, TTC4, TTC41P, TTC6, TTC7A, TTC8, TTC9C, TTF2, TTI1, TTI2, TTLL1, TTLL10, TTLL11, TTLL13, TTLL3, TTLL4, TTLL6, TTLL7, TTLL9, TTN, TTPA,
TTPAL, TTTY14, TTYH1, TTYH2, TTYH3, TUB, TUBA1B, TUBA1C, TUBA3D, TUBA3E, TUBA3FP, TUBA4A, TUBA4B, TUBA8, TUBB, TUBB2B, TUBB4A, TUBB4B, TUBB6, TUBB8B, TUBB8P11, TUBB8P4, TUBB8P5, TUBB8P6, TUBB8P7,
TUBD1, TUBG1, TUBG2, TUBGCP2, TUBGCP3, TUBGCP4, TUBGCP5, TUBGCP6, TUFMP1, TULP2, TULP3, TUNAR, TUSC2, TUSC3, TUT4, TUT7, TVP23A, TVP23B, TVP23C, TVP23C-CDRT4, TWF1, TWF2, TWF2-DT, TWIST1, TWIST2,
TWNK, TWSG1-DT, TXLNA, TXN2, TXNDC11, TXNDC12, TXNDC15, TXNDC16, TXNDC17, TXNDC5, TXNDC9, TXNL1, TXNL4A, TXNRD1, TXNRD2, TXNRD3, TYK2, TYMP, TYMS, TYRO3, TYW5, U2AF2, U2SURP, U2SURPP1, U62317.1,
UACA, UAP1L1, UBA1, UBA2, UBA5, UBA52, UBA6-DT, UBAC1, UBAC2, UBALD1, UBAP1L, UBAP2, UBAP2L, UBC, UBE2C, UBE2D2, UBE2D3, UBE2D4, UBE2DNL, UBE2E1, UBE2E2, UBE2E2-DT, UBE2E3, UBE2F, UBE2F-SCLY,
UBE2G2, UBE2H, UBE2I, UBE2J1, UBE2J2, UBE2K, UBE2L5, UBE2L6, UBE2N, UBE2O, UBE2Q1, UBE2Q2, UBE2Q2P1, UBE2Q2P13, UBE2R2, UBE2V1P12, UBE2V2, UBE2Z, UBE3C, UBE3D, UBE4B, UBFD1, UBL4A, UBN1, UBN2,
UBP1, UBQLN4, UBR1, UBR3, UBR4, UBR5, UBTD1, UBTF, UBXN10, UBXN2A, UBXN2B, UBXN6, UCHL1-DT, UCHL3, UCHL5, UCK1, UCK2, UCKL1, UCKL1-AS1, UCN2, UCP2, UFD1, UFD1-AS1, UFL1, UFSP2,
UGCG, UGDH, UGDH-AS1, UGGT1, UGGT2, UGP2, UGT1A6, UGT2B15, UGT8, UHMK1, UHRF1, UHRF2, UICLM, UIMC1, ULBP1, ULBP2, ULK1, ULK3, ULK4, UMODL1, UNC119, UNC119B, UNC13A, UNC13D, UNC45A,
UNC50, UNC5A, UNC5B, UNC5C, UNC5CL, UNC5D, UNC79, UNC80, UNC93B1, UNC93B5, UNC93B6, UNG, UNK, UNKL, UNKL-AS1, UPF1, UPK3A, UPK3BP1, UPP2, UQCC2, UQCC5, UQCC6, UQCR11, UQCRC1, UQCRFS1-DT,
UQCRH, URAHP, URB1, URB2, URGCP, URGCP-MRPS24, URI1, UROC1, UROD, UROS, USB1, USF1, USF2, USH1G, USH2A-AS2, USHBP1, USP1, USP10, USP11, USP12, USP13, USP14, USP19, USP20, USP21,
USP22, USP24, USP25, USP27X, USP27X-DT, USP28, USP29, USP3-AS1, USP30, USP32P1, USP33, USP34, USP34-DT, USP35, USP36, USP38, USP39, USP4, USP40, USP42, USP43, USP44, USP45, USP46-DT, USP47,
USP48, USP49, USP54, USP6, USP7, USP7-AS1, USP7P1, USP9X, USPL1, UST, UTP18, UTP4, UTRN, UTS2B, UVRAG, UVSSA, UXS1, VAC14, VAMP1, VAMP2, VAMP4, VAMP5, VAMP7, VANGL1, VANGL2,
VAPA, VAPB, VARS1, VARS2, VASH1, VASH2, VASN, VAT1L, VAV1, VAV2, VAV3, VAX1, VAX2, VCP, VCPKMT, VDAC1, VDAC2, VDAC2P4, VDAC3, VDR, VEGFA, VEGFB, VEGFC, VENTX, VEPH1,
VEZF1, VEZT, VGF, VGLL3, VGLL4, VHL, VIM, VIPAS39, VIPR1, VIPR2, VKORC1, VKORC1L1, VLDLR, VLDLR-AS1, VMA12, VMA22, VN1R32P, VN1R38P, VN1R46P, VOPP1, VPS11, VPS13A, VPS13D, VPS18, VPS26A,
VPS26B, VPS26C, VPS28, VPS33A, VPS35, VPS36, VPS37A, VPS37B, VPS37C, VPS37D, VPS41, VPS45, VPS4A, VPS4B, VPS51, VPS52, VPS53, VPS54, VPS8, VPS9D1, VPS9D1-AS1, VRK2, VSIG10, VSIG10L, VSIG2,
VSIR, VSNL1, VSTM2A, VSTM2B, VSX1, VTCN1, VTN, VWA1, VWA3A, VWA3B, VWA5B1, VWA5B2, VWA8-AS1, VWCE, VWDE, VWF, WAC, WAPL, WASF1, WASF2, WASF3, WASH2P, WASH3P, WASHC2A, WASHC2C,
WASHC2FP, WASHC4, WASHC5, WBP1, WBP2, WBP4, WDCP, WDFY2, WDFY3, WDFY3-AS2, WDFY4, WDHD1, WDR1, WDR11, WDR11-DT, WDR12, WDR17, WDR18, WDR20, WDR24, WDR26, WDR27, WDR3, WDR31, WDR33,
WDR35, WDR35-DT, WDR36, WDR37, WDR38, WDR4, WDR41, WDR43, WDR45, WDR47, WDR48, WDR5, WDR53, WDR54, WDR6, WDR62, WDR70P1, WDR72, WDR73, WDR81, WDR82, WDR83, WDR83OS, WDR86, WDR86-AS1,
WDR87BP, WDR88, WDR90, WDR91, WDR97, WDSUB1, WDTC1, WEE1, WFDC2, WFDC3, WFIKKN2, WFS1, WHR1, WHRN, WHSC1L2P, WIF1, WIPF1, WIPF2, WIPF3, WIPI1, WIPI2, WIZ, WNK1, WNK2, WNK4,
WNT10A, WNT11, WNT2, WNT2B, WNT3, WNT3A, WNT4, WNT5A, WNT5A-AS1, WNT5B, WNT6, WNT7A, WNT9B, WRAP53, WRAP73, WRN, WRNIP1, WSB1, WSB2, WSCD1, WSCD2, WT1, WT1-AS, WWC1, WWC2,
WWC2-AS2, WWOX, WWP1, WWP2, WWTR1, WWTR1-AS1, XAF1, XBP1, XIAPP1, XK, XKR5, XKR6, XKR9, XPA, XPNPEP1, XPNPEP3, XPO1, XPO4, XPO5, XPO6, XPO7, XPOTP1, XPR1, XRCC2, XRCC3,
XRCC6, XRN2, XTBD1, XXYLT1, XYLB, YAE1, YAE1-DT, YAF2, YAP1, YAP1-DT, YAP1P1, YARS2, YBEY, YBX1, YBX1P4, YBX1P7, YBX2, YBX3, YEATS2, YEATS4, YES1, YIF1A, YIF1B, YIPF1, YIPF2,
YIPF4, YIPF7, YJEFN3, YJU2B, YKT6, YME1L1, YPEL1, YPEL3, YPEL3-DT, YPEL5, YRDC, YRDCP1, YRDCP3, YTHDC1, YTHDC2, YTHDF1, YTHDF2, YWHAB, YWHAH, YWHAQ, YWHAZ, YY1, YY1AP1, Y_RNA, Z69720.1,
Z82214.1, Z82249.1, Z92544.2, Z93241.1, Z93930.2, Z94721.1, Z95114.4, Z97192.1, Z97989.1, Z98742.1, Z98752.4, Z98884.1, Z99572.1, Z99774.1, Z99916.1, Z99943.1, ZAP70, ZAR1L, ZBBX, ZBED1, ZBED11, ZBED3-AS1, ZBED4, ZBED5, ZBED5-AS1,
ZBED8L, ZBTB1, ZBTB12, ZBTB14, ZBTB17, ZBTB18, ZBTB20, ZBTB20-AS1, ZBTB20-AS5, ZBTB24, ZBTB25, ZBTB32, ZBTB34, ZBTB35, ZBTB38, ZBTB39, ZBTB4, ZBTB40, ZBTB42, ZBTB43, ZBTB44, ZBTB45, ZBTB46, ZBTB48, ZBTB7A,
ZBTB7B, ZBTB7C, ZBTB8B, ZBTB9, ZC2HC1C, ZC3H10, ZC3H12C, ZC3H12D, ZC3H14, ZC3H15, ZC3H18, ZC3H3, ZC3H4, ZC3H6, ZC3H7A, ZC3H7B, ZC3H8, ZC3HAV1, ZCCHC14, ZCCHC2, ZCCHC24, ZCCHC7, ZCWPW1, ZDBF2, ZDHHC1,
ZDHHC11, ZDHHC11B, ZDHHC12, ZDHHC13, ZDHHC14, ZDHHC15, ZDHHC16, ZDHHC17, ZDHHC18, ZDHHC2, ZDHHC21, ZDHHC23, ZDHHC24, ZDHHC3, ZDHHC4, ZDHHC5, ZDHHC7, ZDHHC8, ZDHHC8BP, ZEB1, ZEB2, ZEB2-AS1, ZER1, ZFAND1, ZFAND2A,
ZFAND2B, ZFAND3, ZFAND3-DT, ZFAND4, ZFAND5, ZFAS1, ZFAT, ZFC3H1, ZFHX2, ZFHX4, ZFP1, ZFP2, ZFP28, ZFP28-DT, ZFP3, ZFP3-DT, ZFP30, ZFP36L1, ZFP36L2, ZFP37, ZFP41, ZFP42, ZFP57, ZFP62, ZFP64,
ZFP69, ZFP69B, ZFP82, ZFP90, ZFP91P1, ZFPL1, ZFPM1, ZFPM2, ZFR, ZFR2, ZFTA, ZFTRAF1, ZFX, ZFX-AS1, ZFY, ZFYVE1, ZFYVE19, ZFYVE21, ZFYVE28, ZG16B, ZGPAT, ZHX1, ZHX1-C8orf76, ZHX2, ZHX3,
ZIC1, ZIC2, ZIC3, ZIC4, ZIC5, ZIK1, ZIM2, ZIM2-AS1, ZKSCAN2, ZKSCAN7, ZMAT3, ZMIZ1, ZMIZ1-AS1, ZMIZ2, ZMPSTE24, ZMYM2, ZMYM4, ZMYM5, ZMYM6, ZMYND12, ZMYND8, ZNF10, ZNF100, ZNF112, ZNF114,
ZNF12, ZNF140, ZNF141, ZNF143, ZNF143-AS1, ZNF148, ZNF16, ZNF174, ZNF177, ZNF18, ZNF180, ZNF181, ZNF200, ZNF202, ZNF212, ZNF213, ZNF213-AS1, ZNF217, ZNF22-AS1, ZNF221, ZNF223, ZNF232, ZNF232-AS1, ZNF236, ZNF236-DT,
ZNF25-DT, ZNF250, ZNF252P, ZNF252P-AS1, ZNF260, ZNF263, ZNF264, ZNF267, ZNF273, ZNF274, ZNF276, ZNF276-AS1, ZNF277, ZNF280B, ZNF280D, ZNF282, ZNF292, ZNF3, ZNF30, ZNF302, ZNF319, ZNF32, ZNF326, ZNF329, ZNF331,
ZNF333, ZNF334, ZNF337, ZNF337-AS1, ZNF34, ZNF341, ZNF341-AS1, ZNF343, ZNF346, ZNF350-AS1, ZNF354A, ZNF354B, ZNF354C, ZNF358, ZNF362, ZNF365, ZNF367, ZNF382, ZNF384, ZNF385A, ZNF385C, ZNF385D, ZNF385D-AS2, ZNF395, ZNF398,
ZNF407-AS1, ZNF410, ZNF414, ZNF419, ZNF423, ZNF425, ZNF428, ZNF433-AS1, ZNF438, ZNF439, ZNF445, ZNF449, ZNF451, ZNF454, ZNF461, ZNF462, ZNF467, ZNF470, ZNF470-DT, ZNF48, ZNF483, ZNF485, ZNF487, ZNF488, ZNF490,
ZNF496, ZNF500, ZNF501, ZNF503-AS2, ZNF507, ZNF510, ZNF512B, ZNF513, ZNF516, ZNF516-AS1, ZNF516-DT, ZNF517, ZNF518A, ZNF521, ZNF526, ZNF527, ZNF529, ZNF529-AS1, ZNF532, ZNF534, ZNF540, ZNF541, ZNF544, ZNF555, ZNF556,
ZNF558, ZNF559, ZNF567, ZNF568, ZNF569, ZNF57, ZNF570, ZNF571-AS1, ZNF573, ZNF574, ZNF575, ZNF578, ZNF580, ZNF581, ZNF582, ZNF582-DT, ZNF583, ZNF584, ZNF589, ZNF594, ZNF594-DT, ZNF598, ZNF605, ZNF606, ZNF606-AS1,
ZNF607, ZNF609, ZNF610, ZNF618, ZNF620, ZNF621, ZNF624, ZNF638, ZNF639, ZNF641, ZNF644, ZNF648, ZNF649, ZNF652, ZNF652-AS1, ZNF653, ZNF654, ZNF664, ZNF667, ZNF667-AS1, ZNF668, ZNF672, ZNF682, ZNF687, ZNF687-AS1,
ZNF688, ZNF692, ZNF692-DT, ZNF696, ZNF697, ZNF699, ZNF7, ZNF70, ZNF704, ZNF706, ZNF709, ZNF71, ZNF710, ZNF711, ZNF713, ZNF717, ZNF721, ZNF74, ZNF740, ZNF747-DT, ZNF749, ZNF75A, ZNF75D, ZNF76, ZNF763,
ZNF765, ZNF766, ZNF767P, ZNF768, ZNF77, ZNF770, ZNF771, ZNF773, ZNF775, ZNF778-DT, ZNF781, ZNF782, ZNF783, ZNF784, ZNF785, ZNF787, ZNF790-AS1, ZNF799, ZNF80, ZNF800, ZNF804A, ZNF804B, ZNF821, ZNF827, ZNF833P,
ZNF839, ZNF84-DT, ZNF852, ZNF853, ZNF860, ZNF865, ZNF875, ZNF879, ZNF890P, ZNF891, ZNF892, ZNFX1, ZNHIT2, ZNRD2, ZNRF1, ZNRF2, ZP3, ZPBP, ZPBP2, ZPLD2P, ZSCAN1, ZSCAN16-AS1, ZSCAN18, ZSCAN29, ZSCAN32,
ZSWIM2, ZSWIM4, ZSWIM5, ZSWIM6, ZSWIM7, ZSWIM8, ZSWIM9, ZW10, ZXDC, ZYG11A, ZYG11B, ZYX, ZZEF1, ZZZ3
